Organism: Rattus norvegicus
Source: Gene Ontology annotations
Aspect: molecular function
Evidence codes: ISO sequence orthology

Genes annotated directly (1):
- Slc25a11 (solute carrier family 25 member 11): enables, ISO

GO term: oxoglutarate:malate antiporter activity
Enables the transfer of a solute or solutes from one side of a membrane to the other according to the reaction: oxoglutarate(out) + malate(in) = oxoglutarate(in) + malate(out).
Identifier: GO:0015367
Synonyms: 2-oxoglutarate/malate carrier protein
Parent terms: is a alpha-ketoglutarate transmembrane transporter activity; is a malate transmembrane transporter activity; is a antiporter activity
